RSG1
Homo sapiens, miEAA, miRTarBase mature

microRNAs (16):
- hsa-miR-125a-5p
- hsa-miR-125b-5p
- hsa-miR-1972
- hsa-miR-3190-5p
- hsa-miR-345-3p
- hsa-miR-383-5p
- hsa-miR-4319
- hsa-miR-4650-5p
- hsa-miR-4701-5p
- hsa-miR-4732-3p
- hsa-miR-4772-5p
- hsa-miR-5196-3p
- hsa-miR-588
- hsa-miR-670-5p
- hsa-miR-6749-3p
- hsa-miR-7113-3p
